Structure: ABplpaaaap
Species: Caenorhabditis elegans
Database: Alliance of Genome Resources curated wild-type expression
Description: embryonic cell
Identifier: WBbt:0006528
Parent terms: is a embryonic cell

Genes expressed here (3):
- egl-18 (Putative transcription factor egl-18): (Nematoda Life Stage, in situ reporter) PMID:11532911
- elt-6 (Transcription factor elt-6): (Nematoda Life Stage, in situ reporter) PMID:11532911
- ten-1 (EGF-like domain-containing protein;Teneurin-1;Tox-GHH domain-containing protein): (Nematoda Life Stage, in situ reporter) PMID:15936327
